# Nijmegen breakage syndrome-like disorder ORPHA:240760

Organism: Homo sapiens
Source: Enrichr library Orphanet Augmented 2021
Set type: genes associated with a disease
Resource: http://www.orphadata.org/

Genes (102):
- ASCC3 (activating signal cointegrator 1 complex subunit 3)
- NF1 (neurofibromin 1)
- CEP295 (centrosomal protein 295)
- USP45 (ubiquitin specific peptidase 45)
- CCAR1 (cell division cycle and apoptosis regulator 1)
- ROCK2 (Rho associated coiled-coil containing protein kinase 2)
- UBE3A (ubiquitin protein ligase E3A)
- RSF1 (remodeling and spacing factor 1)
- LRPPRC (leucine rich pentatricopeptide repeat containing)
- IBTK (inhibitor of Bruton tyrosine kinase)
- DDX46 (DEAD-box helicase 46)
- TRIP11 (thyroid hormone receptor interactor 11)
- SMC6 (structural maintenance of chromosomes 6)
- PRRC2C (proline rich coiled-coil 2C)
- AKAP9 (A-kinase anchoring protein 9)
- BAZ1B (bromodomain adjacent to zinc finger domain 1B)
- VPS13A (vacuolar protein sorting 13 homolog A)
- SKIC3 (SKI3 subunit of superkiller complex)
- EPRS1 (glutamyl-prolyl-tRNA synthetase 1)
- SREK1 (splicing regulatory glutamic acid and lysine rich protein 1)
- CEP290 (centrosomal protein 290)
- CEP83 (centrosomal protein 83)
- EEA1 (early endosome antigen 1)
- HNRNPU (heterogeneous nuclear ribonucleoprotein U)
- METTL15 (methyltransferase 15, mitochondrial 12S rRNA N4-cytidine)
- DDX10 (DEAD-box helicase 10)
- CCDC14 (coiled-coil domain containing 14)
- NAA15 (N-alpha-acetyltransferase 15, NatA auxiliary subunit)
- PCM1 (pericentriolar material 1)
- DHX29 (DExH-box helicase 29)
- PUS7L (pseudouridine synthase 7 like)
- SMARCAD1 (SNF2 related chromatin remodeling ATPase with DExD box 1)
- AHI1 (Abelson helper integration site 1)
- PIK3C2A (phosphatidylinositol-4-phosphate 3-kinase catalytic subunit type 2 alpha)
- PPIG (peptidylprolyl isomerase G)
- OPA1 (OPA1 mitochondrial dynamin like GTPase)
- RPGRIP1L (RPGRIP1 like)
- UTP20 (UTP20 small subunit processome component)
- PRKDC (protein kinase, DNA-activated, catalytic subunit)
- CFAP97 (cilia and flagella associated protein 97)
- GOLGB1 (golgin B1)
- DNAJC21 (DnaJ heat shock protein family (Hsp40) member C21)
- WRN (WRN RecQ like helicase)
- QSER1 (glutamine and serine rich 1)
- AGGF1 (angiogenic factor with G-patch and FHA domains 1)
- NEMF (nuclear export mediator factor)
- EIF5B (eukaryotic translation initiation factor 5B)
- RIF1 (replication timing regulatory factor 1)
- PDS5A (PDS5 cohesin associated factor A)
- THOC2 (THO complex subunit 2)
- CD2AP (CD2 associated protein)
- SLK (STE20 like kinase)
- NEK1 (NIMA related kinase 1)
- BDP1 (BDP1 general transcription factor IIIB subunit)
- DNAJC10 (DnaJ heat shock protein family (Hsp40) member C10)
- KTN1 (kinectin 1)
- RANBP2 (RAN binding protein 2)
- TPR (translocated promoter region, nuclear basket protein)
- EHBP1 (EH domain binding protein 1)
- ZC3H14 (zinc finger CCCH-type containing 14)
- RBM41 (RNA binding motif protein 41)
- ICE2 (interactor of little elongation complex ELL subunit 2)
- LARS1 (leucyl-tRNA synthetase 1)
- SMC2 (structural maintenance of chromosomes 2)
- NCOR1 (nuclear receptor corepressor 1)
- MTREX (Mtr4 exosome RNA helicase)
- SMC3 (structural maintenance of chromosomes 3)
- ANKRD17 (ankyrin repeat domain 17)
- KIF5B (kinesin family member 5B)
- CHD9 (chromodomain helicase DNA binding protein 9)
- SMAD5 (SMAD family member 5)
- KIF3A (kinesin family member 3A)
- PHF14 (PHD finger protein 14)
- LARP4 (La ribonucleoprotein 4)
- KRIT1 (KRIT1 ankyrin repeat containing)
- U2SURP (U2 snRNP associated SURP domain containing)
- CKAP5 (cytoskeleton associated protein 5)
- BMS1 (BMS1 ribosome biogenesis factor)
- MTR (5-methyltetrahydrofolate-homocysteine methyltransferase)
- RFC1 (replication factor C subunit 1)
- ZC3H13 (zinc finger CCCH-type containing 13)
- MSH3 (mutS homolog 3)
- MRE11 (MRE11 double strand break repair nuclease)
- ESF1 (ESF1 nucleolar pre-rRNA processing protein)
- PMS1 (PMS1 homolog 1, mismatch repair system component)
- ANKRD26 (ankyrin repeat domain 26)
- CASP8AP2 (caspase 8 associated protein 2)
- FER (FER tyrosine kinase)
- GOLGA4 (golgin A4)
- TASOR2 (transcription activation suppressor family member 2)
- CSPP1 (centrosome and spindle pole associated protein 1)
- LARP1B (La ribonucleoprotein 1B)
- ZMYM4 (zinc finger MYM-type containing 4)
- PTPN11 (protein tyrosine phosphatase non-receptor type 11)
- EIF3A (eukaryotic translation initiation factor 3 subunit A)
- BPTF (bromodomain PHD finger transcription factor)
- MNS1 (meiosis specific nuclear structural 1)
- STXBP4 (syntaxin binding protein 4)
- RAD50 (RAD50 double strand break repair protein)
- RAB3GAP2 (RAB3 GTPase activating non-catalytic protein subunit 2)
- TCERG1 (transcription elongation regulator 1)
- ATRX (ATRX chromatin remodeler)
